# lower leg rest of mesenchyme

Organism: Mus musculus
Source: Alliance of Genome Resources curated wild-type expression
Aspect: anatomical structure

Genes expressed here (114):
- Hs6st1 (heparan sulfate 6-O-sulfotransferase 1): (TS23, RNA in situ) PMID:21267068
- Thbs4 (thrombospondin 4): (TS23, RNA in situ) PMID:21267068
- Ppp1r3b (protein phosphatase 1, regulatory subunit 3B): (TS23, RNA in situ) PMID:21267068
- Art1 (ADP-ribosyltransferase 1): (TS23, RNA in situ) PMID:21267068
- Tmtc2 (transmembrane and tetratricopeptide repeat containing 2): (TS23, RNA in situ) PMID:21267068
- Asb4 (ankyrin repeat and SOCS box-containing 4): (TS23, RNA in situ) PMID:21267068
- Fam110d (family with sequence similarity 110, member D): (TS23, RNA in situ) PMID:21267068
- Gas2 (growth arrest specific 2): (TS21, immunohistochemistry) PMID:10049561
- Adarb2 (adenosine deaminase, RNA-specific, B2): (TS23, RNA in situ) PMID:21267068
- Popdc2 (popeye domain containing 2): (TS23, RNA in situ) PMID:21267068
- Igdcc4 (immunoglobulin superfamily, DCC subclass, member 4): (TS23, RNA in situ) PMID:21267068
- Rps27l (ribosomal protein S27-like): (TS23, RNA in situ) PMID:21267068
- Exo1 (exonuclease 1): (TS23, RNA in situ) PMID:21267068
- Fgfrl1 (fibroblast growth factor receptor-like 1): (TS23, RNA in situ) PMID:21267068
- Klhl13 (kelch-like 13): (TS23, RNA in situ) PMID:21267068
- Fgfr4 (fibroblast growth factor receptor 4): (TS23, RNA in situ) PMID:21267068
- Flnc (filamin C, gamma): (TS23, RNA in situ) PMID:21267068
- Ncam1 (neural cell adhesion molecule 1): (TS23, RNA in situ) PMID:21267068
- Gjd4 (gap junction protein, delta 4): (TS23, RNA in situ) PMID:21267068
- Csrp3 (cysteine and glycine-rich protein 3): (TS23, RNA in situ) PMID:21267068
- Hipk3 (homeodomain interacting protein kinase 3): (TS23, RNA in situ) PMID:21267068
- Tppp3 (tubulin polymerization-promoting protein family member 3): (TS23, RNA in situ) PMID:21267068
- Dcx (doublecortin): (TS23, RNA in situ) PMID:21267068
- Mirg (miRNA containing gene): (TS23, RNA in situ) PMID:21267068
- Ralgps2 (Ral GEF with PH domain and SH3 binding motif 2): (TS23, RNA in situ) PMID:21267068
- 2310045N14Rik (RIKEN cDNA 2310045N14 gene): (TS23, RNA in situ) PMID:21267068
- Mef2c (myocyte enhancer factor 2C): (TS23, RNA in situ) PMID:21267068
- Thbs1 (thrombospondin 1): (TS23, RNA in situ) PMID:21267068
- Ccl7 (C-C motif chemokine ligand 7): (TS23, RNA in situ) PMID:21267068
- Kif1b (kinesin family member 1B): (TS23, RNA in situ) PMID:21267068
- B3galt2 (UDP-Gal:betaGlcNAc beta 1,3-galactosyltransferase, polypeptide 2): (TS23, RNA in situ) PMID:21267068
- Ptch1 (patched 1): (TS21, RNA in situ) PMID:11748145
- Mymx (myomixer, myoblast fusion factor): (TS23, RNA in situ) PMID:21267068
- Myl4 (myosin, light polypeptide 4): (TS23, RNA in situ) PMID:21267068
- Adam12 (ADAM metallopeptidase domain 12): (TS23, RNA in situ) PMID:21267068
- Itgb1bp2 (integrin beta 1 binding protein 2): (TS23, RNA in situ) PMID:21267068
- Chrnb1 (cholinergic receptor nicotinic beta 1 subunit): (TS23, RNA in situ) PMID:21267068
- Rps6kl1 (ribosomal protein S6 kinase-like 1): (TS23, RNA in situ) PMID:21267068
- Ryr1 (ryanodine receptor 1, skeletal muscle): (TS23, RNA in situ) PMID:21267068
- Ahsg (alpha-2-HS-glycoprotein): (TS23, RNA in situ) PMID:21267068
- Tbc1d8 (TBC1 domain family, member 8): (TS23, RNA in situ) PMID:21267068
- Lmod3 (leiomodin 3 (fetal)): (TS23, RNA in situ) PMID:21267068
- Jph4 (junctophilin 4): (TS23, RNA in situ) PMID:21267068
- Rbm20 (RNA binding motif protein 20): (TS23, RNA in situ) PMID:21267068
- Myf5 (myogenic factor 5): (TS23, RNA in situ) PMID:21267068
- Erbb3 (erb-b2 receptor tyrosine kinase 3): (TS23, RNA in situ) PMID:21267068
- Prr32 (proline rich 32): (TS23, RNA in situ) PMID:21267068
- Gfy (golgi-associated olfactory signaling regulator): (TS23, RNA in situ) PMID:21267068
- Musk (muscle, skeletal, receptor tyrosine kinase): (TS23, RNA in situ) PMID:21267068
- Pdgfa (platelet derived growth factor, alpha): (TS23, RNA in situ) PMID:21267068
- Tnnc2 (troponin C2, fast): (TS23, RNA in situ) PMID:21267068
- Cited1 (Cbp/p300-interacting transactivator with Glu/Asp-rich carboxy-terminal domain 1): (TS23, RNA in situ) PMID:21267068
- Gpc1 (glypican 1): (TS23, RNA in situ) PMID:21267068
- Htra1 (HtrA serine peptidase 1): (TS23, RNA in situ) PMID:21267068
- Myh4 (myosin, heavy polypeptide 4, skeletal muscle): (TS23, RNA in situ) PMID:21267068
- Fst (follistatin): (TS23, RNA in situ) PMID:21267068
- Cdh1 (cadherin 1): (TS23, RNA in situ) PMID:21267068
- Man1a (mannosidase 1, alpha): (TS23, RNA in situ) PMID:21267068
- Cacnb1 (calcium channel, voltage-dependent, beta 1 subunit): (TS23, RNA in situ) PMID:21267068
- Myh3 (myosin, heavy polypeptide 3, skeletal muscle, embryonic): (TS23, RNA in situ) PMID:21267068
- Ppfia4 (protein tyrosine phosphatase, receptor type, f polypeptide (PTPRF), interacting protein (liprin), alpha 4): (TS23, RNA in situ) PMID:21267068
- Macf1 (microtubule-actin crosslinking factor 1): (TS23, RNA in situ) PMID:21267068
- Bex2 (brain expressed X-linked 2): (TS23, RNA in situ) PMID:21267068
- Arhgap39 (Rho GTPase activating protein 39): (TS23, RNA in situ) PMID:21267068
- Mospd1 (motile sperm domain containing 1): (TS23, RNA in situ) PMID:21267068
- Ccz1 (CCZ1 vacuolar protein trafficking and biogenesis associated): (TS23, RNA in situ) PMID:21267068
- Synpo2l (synaptopodin 2-like): (TS23, RNA in situ) PMID:21267068
- Tceal3 (transcription elongation factor A (SII)-like 3): (TS23, RNA in situ) PMID:21267068
- Myh7b (myosin, heavy chain 7B, cardiac muscle, beta): (TS23, RNA in situ) PMID:21267068
- Smpx (small muscle protein, X-linked): (TS23, RNA in situ) PMID:21267068
- Mybpc1 (myosin binding protein C, slow-type): (TS23, RNA in situ) PMID:21267068
- Cxcl12 (C-X-C motif chemokine ligand 12): (TS23, RNA in situ) PMID:21267068
- Nedd4l (neural precursor cell expressed, developmentally down-regulated gene 4-like): (TS23, RNA in situ) PMID:21267068
- Hspb3 (heat shock protein family B (small) member 3): (TS23, RNA in situ) PMID:21267068
- Nrk (Nik related kinase): (TS23, RNA in situ) PMID:21267068
- Ufsp1 (UFM1-specific peptidase 1): (TS23, RNA in situ) PMID:21267068
- Mustn1 (musculoskeletal, embryonic nuclear protein 1): (TS23, RNA in situ) PMID:21267068
- Zdbf2 (zinc finger, DBF-type containing 2): (TS23, RNA in situ) PMID:21267068
- Fat1 (FAT atypical cadherin 1): (TS23, RNA in situ) PMID:21267068
- Mtcl1 (microtubule crosslinking factor 1): (TS23, RNA in situ) PMID:21267068
- Hspb2 (heat shock protein family B (small) member 2): (TS23, RNA in situ) PMID:21267068
- Zfp879 (zinc finger protein 879): (TS23, RNA in situ) PMID:21267068
- Parm1 (prostate androgen-regulated mucin-like protein 1): (TS23, RNA in situ) PMID:21267068
- Phlda1 (pleckstrin homology like domain, family A, member 1): (TS23, RNA in situ) PMID:21267068
- Ttn (titin): (TS23, RNA in situ) PMID:21267068
- Itga7 (integrin alpha 7): (TS23, RNA in situ) PMID:21267068
- Pacs2 (phosphofurin acidic cluster sorting protein 2): (TS23, RNA in situ) PMID:21267068
- Dll1 (delta like canonical Notch ligand 1): (TS23, RNA in situ) PMID:21267068
- Prune2 (prune homolog 2): (TS23, RNA in situ) PMID:21267068
- Obscn (obscurin, cytoskeletal calmodulin and titin-interacting RhoGEF): (TS23, RNA in situ) PMID:21267068
- Megf6 (multiple EGF-like-domains 6): (TS23, RNA in situ) PMID:21267068
- Lpl (lipoprotein lipase): (TS23, RNA in situ) PMID:21267068
- Slc26a7 (solute carrier family 26, member 7): (TS23, RNA in situ) PMID:21267068
- Myo18a (myosin XVIIIA): (TS23, RNA in situ) PMID:21267068
- Myl1 (myosin, light polypeptide 1): (TS23, RNA in situ) PMID:21267068
- Krtap13-20 (keratin associated protein 13-20): (TS23, RNA in situ) PMID:21267068
- Pnma8b (PNMA family member 8B): (TS23, RNA in situ) PMID:21267068
- Cd82 (CD82 antigen): (TS23, RNA in situ) PMID:21267068
- Dync1i1 (dynein cytoplasmic 1 intermediate chain 1): (TS23, RNA in situ) PMID:21267068
- Erbb2 (erb-b2 receptor tyrosine kinase 2): (TS23, RNA in situ) PMID:21267068
- Myom2 (myomesin 2): (TS23, RNA in situ) PMID:21267068
- Myl3 (myosin, light polypeptide 3): (TS23, RNA in situ) PMID:21267068
- Adamtsl2 (ADAMTS-like 2): (TS23, RNA in situ) PMID:21267068
- Olfml2b (olfactomedin-like 2B): (TS23, RNA in situ) PMID:21267068
- Uqcrh (ubiquinol-cytochrome c reductase hinge protein): (TS23, RNA in situ) PMID:21267068
- Rtl3 (retrotransposon Gag like 3): (TS23, RNA in situ) PMID:21267068
- Traf3ip3 (TRAF3 interacting protein 3): (TS23, RNA in situ) PMID:21267068
- Arpp21 (cyclic AMP-regulated phosphoprotein, 21): (TS23, RNA in situ) PMID:21267068
- Ppm1l (protein phosphatase 1 (formerly 2C)-like): (TS23, RNA in situ) PMID:21267068
- Gfra1 (glial cell line derived neurotrophic factor family receptor alpha 1): (TS23, RNA in situ) PMID:21267068
- Lpar4 (lysophosphatidic acid receptor 4): (TS23, RNA in situ) PMID:21267068
- Meox2 (mesenchyme homeobox 2): (TS23, RNA in situ) PMID:21267068
- Klhl40 (kelch-like 40): (TS23, RNA in situ) PMID:21267068
- Tspan9 (tetraspanin 9): (TS23, RNA in situ) PMID:21267068

Identifier: EMAPA:18436
Parent terms: part of lower leg mesenchyme
